# AAGUAUA

Organism: Arabidopsis thaliana
Source: miEAA, miRBase Seed family mature

microRNAs (1):
- ath-miR8121
